# Penoscrotal transposition

Organism: Homo sapiens
Source: Enrichr library Rare Diseases AutoRIF ARCHS4 Predictions
Set type: genes associated with a disease
Resource: https://amp.pharm.mssm.edu/geneshot/

Genes (200):
A2M, ABCC1, ABCC2, ABL1, ACIN1, ACLY, ACSL4, ADAMTS7, AGT, AHCY, AHSG, AJUBA, ALB, ALDH4A1, AMBP, ANKRD52, AP3D1, APLP2, APOA2, APOB, APOH, APOM, ARFGAP1, ASGR1, ASGR2,
ATRN, ATXN2L, BAG6, BAX, BPIFB2, BSG, C2, C3, C4A, C5, CALR, CALU, CARM1, CD276, CDC42BPB, CEMIP2, CERS2, CFI, CHERP, CHPF, CHPF2, CKAP4, CLPTM1, CNOT12, COL18A1,
CRLF1, CTNNA1, CTNND1, DAG1, DDB1, DHCR7, DUSP9, EIF4G1, EPHB4, ERF, F11, F2, F5, F7, FADS2, FGFR4, FGL1, FKBP10, FN1, FSCN1, FSTL1, GAA, GALNT2, GANAB, GCN1,
GJB1, GLUD1, GTF3C1, HDLBP, HS6ST1, HYAL2, HYOU1, IGFBP1, IGFBP4, ISY1-RAB43, ITGB5, ITIH2, ITIH3, KDELR1, KDELR2, KHSRP, KIRREL1, LAMB1, LAMB2, LAMC1, LAMP1, LASP1, LMNB2, LRP1, LRP5,
LRRC59, LSS, MGAT4B, MOGS, MST1, MST1P2, NACC1, NAGLU, NDST1, NECTIN2, NFE2L1, NID1, NOMO1, NOMO2, NONO, NOP9, NOTUM, NT5DC2, NUCB1, P4HB, PCSK9, PCYT2, PDIA3, PDIA4, PDIA6,
PLCG1, PLOD1, PLXNB2, PLXND1, POFUT2, POM121, PRKCSH, PROC, PRODH2, PTBP1, PTK7, PXDC1, PXDN, RAD23B, RRBP1, RUSF1, SCAF1, SDC2, SDF4, SEC61A1, SELENON, SEMA4G, SEPTIN2, SEPTIN9, SERPINA11,
SERPINA5, SERPINA7, SERPIND1, SERPINF1, SERPINF2, SERPINH1, SH3BP4, SH3PXD2B, SHC1, SLC12A4, SLC1A5, SLC39A14, SLC39A7, SLC4A2, SMG5, SMLR1, SMPD4, SND1, SNX33, SREBF2, STAU1, STRN4, SUPT6H, SURF4, TAOK2,
TEAD2, TF, TIMP2, TM9SF4, TMEM184B, TMEM214, TMEM63B, TNFRSF10B, TNS3, TPD52L2, TPM4, TRAF7, TRAM2, TRIM28, TRPC4AP, TTYH3, U2AF2, UBFD1, UPF1, VASN, VAT1, VAV2, VCP, ZC3H7B, ZDHHC5
